Organism: Danio rerio
Source: Gene Ontology annotations
Aspect: cellular component
Evidence codes: IBA biological aspect of ancestor; ISS sequence or structural similarity

Genes annotated directly (1):
- rgs8 (regulator of G protein signaling 8): located in, ISS

Genes annotated directly: is active in, IBA (4):
- kcnc3b (potassium voltage-gated channel subfamily C member 3b)
- kcnc1b (potassium voltage-gated channel subfamily C member 1b)
- slc6a2 (solute carrier family 6 member 2)
- si:ch73-334d15.4 (si:ch73-334d15.4)

GO term: neuronal cell body membrane
The plasma membrane of a neuron cell body - excludes the plasma membrane of cell projections such as axons and dendrites.
Identifier: GO:0032809
Synonyms: neuron cell body membrane; neuronal cell soma membrane
Parent terms: is a cell body membrane; part of neuronal cell body
